Set: ENMD-2076
Species: Homo sapiens
Database: Harmonizome dataset DGIdb Drug Targets 2026
Link: https://dgidb.org/results?searchType=drug&searchTerms=ENMD-2076
Set type: drug
Association: protein-drug associations by data aggregation and curation
Measurement: association by data aggregation

Genes (25):
- SMARCA4 (SWI/SNF related BAF chromatin remodeling complex subunit ATPase 4)
- AURKA (aurora kinase A)
- PTK2 (protein tyrosine kinase 2)
- MAP3K20 (mitogen-activated protein kinase kinase kinase 20)
- FLT4 (fms related receptor tyrosine kinase 4)
- FGFR3 (fibroblast growth factor receptor 3)
- SRC (SRC proto-oncogene, non-receptor tyrosine kinase)
- KDR (kinase insert domain receptor)
- FYN (FYN proto-oncogene, Src family tyrosine kinase)
- PDGFRA (platelet derived growth factor receptor alpha)
- FLT3 (fms related receptor tyrosine kinase 3)
- CSF1R (colony stimulating factor 1 receptor)
- BLK (BLK proto-oncogene, Src family tyrosine kinase)
- FGFR4 (fibroblast growth factor receptor 4)
- FGFR2 (fibroblast growth factor receptor 2)
- FLT1 (fms related receptor tyrosine kinase 1)
- KIT (KIT proto-oncogene, receptor tyrosine kinase)
- FGFR1 (fibroblast growth factor receptor 1)
- LCK (LCK proto-oncogene, Src family tyrosine kinase)
- AURKB (aurora kinase B)
- NTRK1 (neurotrophic receptor tyrosine kinase 1)
- ABL1 (ABL proto-oncogene 1, non-receptor tyrosine kinase)
- RET (ret proto-oncogene)
- JAK2 (Janus kinase 2)
- YES1 (YES proto-oncogene 1, Src family tyrosine kinase)
